GO term: positive regulation of cellular response to alcohol
Species: Caenorhabditis elegans
Database: Gene Ontology annotations
Description: Any process that activates or increases the frequency, rate or extent of cellular response to alcohol.
Identifier: GO:1905959
Synonyms: up regulation of cellular response to alcohol; up-regulation of cellular response to alcohol; upregulation of cellular response to alcohol
Parent terms: is a positive regulation of cellular process; is a positive regulation of response to alcohol; is a regulation of cellular response to alcohol
Regulates: positively regulates cellular response to alcohol
Aspect: biological process
Evidence codes: IMP mutant phenotype

Genes annotated directly (1):
- egl-4 (cGMP-dependent protein kinase;cGMP-dependent protein kinase egl-4): involved in, IMP PMID:26434723
